# Esophagus - Mucosa Female 60-69

Organism: Homo sapiens
Source: Enrichr library GTEx Tissues V8 2023
Set type: genes expressed above or below average in a tissue or tissue sample
Resource: https://gtexportal.org/home/

Up-regulated or higher (100):
- A2ML1 (alpha-2-macroglobulin like 1)
- ADH7 (alcohol dehydrogenase 7 (class IV), mu or sigma polypeptide)
- ALDH3A1 (aldehyde dehydrogenase 3 family member A1)
- ANXA1 (annexin A1)
- BARX2 (BARX homeobox 2)
- CALML3 (calmodulin like 3)
- CAPN1 (calpain 1)
- CAPN14 (calpain 14)
- CD164L2 (CD164 molecule like 2)
- CIMAP2 (ciliary microtubule associated protein 2)
- CLIC3 (CLIC family member 3)
- CNFN (cornifelin)
- CRABP2 (cellular retinoic acid binding protein 2)
- CRCT1 (cysteine rich C-terminal 1)
- CRNN (cornulin)
- CSTA (cystatin A)
- CSTB (cystatin B)
- CYSRT1 (cysteine rich tail 1)
- DEFB104B (defensin beta 104B)
- DHRS1 (dehydrogenase/reductase 1)
- DSC2 (desmocollin 2)
- DSG3 (desmoglein 3)
- ECM1 (extracellular matrix protein 1)
- EMP1 (epithelial membrane protein 1)
- ENDOU (endonuclease, poly(U) specific)
- EPHA1 (EPH receptor A1)
- EPHA2 (EPH receptor A2)
- EPS8L1 (EPS8 signaling adaptor L1)
- ERO1A (endoplasmic reticulum oxidoreductase 1 alpha)
- EVPLL (envoplakin like)
- FABP5 (fatty acid binding protein 5)
- FAM110C (family with sequence similarity 110 member C)
- FUT3 (fucosyltransferase 3 (Lewis blood group))
- FUT6 (fucosyltransferase 6)
- GBP6 (guanylate binding protein family member 6)
- GIPC1 (GIPC PDZ domain containing family member 1)
- GJB2 (gap junction protein beta 2)
- GNA15 (G protein subunit alpha 15)
- GPR78 (G protein-coupled receptor 78)
- GSTP1 (glutathione S-transferase pi 1)
- IL1RN (interleukin 1 receptor antagonist)
- KLK10 (kallikrein related peptidase 10)
- KLK13 (kallikrein related peptidase 13)
- KRT13 (keratin 13)
- KRT15 (keratin 15)
- KRT4 (keratin 4)
- KRT78 (keratin 78)
- LY6D (lymphocyte antigen 6 family member D)
- LYPD2 (LY6/PLAUR domain containing 2)
- MAL (mal, T cell differentiation protein (MAL blood group))
- MALL (mal, T cell differentiation protein like)
- MPZL2 (myelin protein zero like 2)
- MUC21 (mucin 21, cell surface associated)
- NMU (neuromedin U)
- OTOP3 (otopetrin 3)
- PADI1 (peptidyl arginine deiminase 1)
- PAX9 (paired box 9)
- PITX1 (paired like homeodomain 1)
- PPL (periplakin)
- PRSS22 (serine protease 22)
- PRSS27 (serine protease 27)
- PTK6 (protein tyrosine kinase 6)
- RAB25 (RAB25, member RAS oncogene family)
- RABGGTA (Rab geranylgeranyltransferase subunit alpha)
- RAET1E (retinoic acid early transcript 1E)
- RAET1L (retinoic acid early transcript 1L)
- RHCG (Rh family C glycoprotein)
- RHOD (ras homolog family member D)
- RHOV (ras homolog family member V)
- RIPK4 (receptor interacting serine/threonine kinase 4)
- RNF222 (ring finger protein 222)
- RNF223 (ring finger protein 223)
- S100A14 (S100 calcium binding protein A14)
- S100A16 (S100 calcium binding protein A16)
- S100A2 (S100 calcium binding protein A2)
- S100A8 (S100 calcium binding protein A8)
- SACK1A (scaffolding CK1 anchoring protein A)
- SERPINB13 (serpin family B member 13)
- SFN (stratifin)
- SIM2 (SIM bHLH transcription factor 2)
- SMAGP (small cell adhesion glycoprotein)
- SOX15 (SRY-box transcription factor 15)
- SPRR2A (small proline rich protein 2A)
- SPRR3 (small proline rich protein 3)
- TBX6 (T-box transcription factor 6)
- TGM1 (transglutaminase 1)
- TGM3 (transglutaminase 3)
- TMEM184A (transmembrane protein 184A)
- TMEM40 (transmembrane protein 40)
- TMPRSS11A (transmembrane serine protease 11A)
- TMPRSS11B (transmembrane serine protease 11B)
- TMPRSS4 (transmembrane serine protease 4)
- TRIM16 (tripartite motif containing 16)
- TTC22 (tetratricopeptide repeat domain 22)
- TTC9 (tetratricopeptide repeat domain 9)
- TTLL12 (tubulin tyrosine ligase like 12)
- TXN (thioredoxin)
- TXNDC17 (thioredoxin domain containing 17)
- VSIG10L (V-set and immunoglobulin domain containing 10 like)
- ZNF185 (zinc finger protein 185 with LIM domain)
